Gene set: PI(20:1(11Z)/18:1(11Z))
Species: Homo sapiens
Database: Harmonizome dataset HMDB Metabolites of Enzymes
Link: http://www.hmdb.ca/metabolites/HMDB09870
Set type: metabolite
Association: protein-metabolite associations by manual literature curation
Measurement: association by literature curation

Genes (80):
PIGY, PLCE1, CAVIN2, PLSCR1, PTEN, PITPNM2, PLCXD1, ATP9A, PLEKHA8, PLCG1, PTDSS1, PLCZ1, PIGA, PIK3CB, PLCD1, ASAP1, PLSCR5, PLCB4, PIGQ, PIK3C3, PIGS, ATP8A2, PIK3CD, PLCH1, INPPL1,
PLCH2, PLCG2, PIGT, PLSCR3, PITPNM1, PLA1A, PIGX, PITPNB, PLSCR4, ATP11C, PREX1, PLCB1, ATP8A1, PLSCR2, ATP11A, PIK3CA, ATP8B4, PIGF, PIGL, ATP10D, PLCXD3, PIGG, PIGO, PIP4P2, ACAP1,
PITPNC1, PIK3CG, ATP11B, ATP8B2, PLCD4, PIGU, PIGH, PIP4P1, PLCB2, PLCD3, PIGC, PLCXD2, ATP8B1, ATP8B3, TPTE2, PLTP, ATP10B, PITPNA, PIGV, PISD, PIGW, INPP5D, PIGB, PTDSS2, ATP10A,
PIGM, PITPNM3, PLCB3, PIGZ, PIGN
